# Cockayne syndrome

Organism: Xenopus laevis
Source: Alliance of Genome Resources disease annotations
Evidence codes: IEA electronic annotation

A syndrome that is characterized by an abnormally small head size (microcephaly), a failure to gain weight and grow at the expected rate (failure to thrive) leading to very short stature, and delayed development.

Associated genes (1):
- ercc8.S (excision repair cross-complementation group 8 S homeolog): implicated via orthology, IEA based on ERCC8 (Hsa)

Further genes annotated to more specific terms (4):
ercc1.L, ercc2.L, ercc4.L, ercc5.L

Identifier: DOID:2962
Synonyms: Cockayne's syndrome; Dwarfism-Retinal Atrophy-Deafness Syndrome; Neill-Dingwall syndrome; Progeria Like Syndrome; Progeria-Like Syndromes; progeroid nanism
Parent terms: is a autosomal recessive disease; is a syndrome; is a Nervous System Heredodegenerative Disorders; is a Multiple Abnormalities; is a Dwarfism
Child terms with annotated genes: XFE progeroid syndrome (1); Cockayne syndrome A (1); cerebrooculofacioskeletal syndrome (3)
